# neurodevelopmental disorder with intracranial hemorrhage, seizures, and spasticity

Organism: Homo sapiens
Source: GenCC gene-disease validity submissions

Genes (1):
- ESAM (endothelial cell adhesion molecule): definitive (autosomal recessive, Ambry Genetics); strong (autosomal recessive, Labcorp Genetics (formerly Invitae)) PMID:36996813; moderate (autosomal recessive, G2P) PMID:36996813; strong (autosomal recessive, PanelApp Australia) PMID:36996813

Identifier: MONDO:0957267
